Organism: Homo sapiens
Source: ChEA3 tissue library, osteoblast
Content: genes co-expressed with the factor in samples of this tissue

Co-expressed genes (300):
RP11-494M8.1, BPIFB5P, KRTAP3-3, MEP1AP4, OR51A10P, RP11-63K6.5, PZP2P, RP11-702C7.2, AC007395.4, FAM47A, GM2AP2, OR6S1, PRDX2P2, RP11-118D22.3, CLLU1-AS1, ENPP7P13, KRT8P28, RP11-561C5.7, RPL35AP33, CICP1, RP11-14J7.7, SAA3P, UGT1A3, AKR1B1P8, CTB-186H2.2,
DNAJA1P1, EI24P3, KIR2DS1, RP11-726G23.10, RPS20P5, RPSAP35, SLC20A1P2, UNC93B8, ABCF2P2, AC012493.1, CTC-550M4.1, CTD-2275D10.2, CTD-2335L22.6, GCNT1P2, IGHV3-35, IQCF5, OR2AP1, OR5BB1P, OR5W1P, POLR3KP1, MRM3P1, RP11-1360M22.10, RP11-142I2.1, RP11-294C11.1, RP11-341A11.3,
RP11-441G8.1, RP11-598D12.5, RP11-630D6.1, RP11-646J21.7, RP11-726G23.3, RP11-89K18.1, RP11-959F10.4, RP13-347D8.1, RP5-862K6.4, RPA2P3, RPL34P17, TSPY17P, VN1R104P, Z84721.4, AC010141.4, OR4D8P, SLC25A5P9, DDX11L8, AKR1B1P2, ORM1, CSPG4P3Y, CSPG4P4Y, AC009963.6, CYP24A1, ZNF679,
TNFSF14, CLUHP1, CTD-2230M5.3, DEFB129, KRTAP13-6P, MED15P4, NDUFA5P8, RP11-715L17.1, RPL7AP12, TIMM17BP1, TRIM51DP, SULT1C2, MTATP6P13, RP11-44N12.4, CD1D, RP11-655B23.1, CP, RP11-953B20.2, LIPK, RP11-569D9.5, RARRES2, OR10Q1, TDRD10, AC093166.1, RP11-887P2.3,
RP1-4G17.5, BCRP4, KRT38, RP11-325O24.2, SERINC2, HPSE2, CD14, RP11-104C4.4, CFB, C4B_2, AC138649.1, LGALS9, GRPEL2P2, KRT18P9, RP11-48L13.1, GLDN, DENND2D, CYP19A1, LIPM, RP11-795A2.2, KRTAP10-9, C3, KCNS2, FAM20C, KCNIP2,
CD177P1, SNRPCP20, PLEKHA6, PDZK1IP1, SLC39A8, CCNQP1, PGAM2, MMP27, AKR1B1P7, PKD1L2, UNC93B5, ORM2, TMEM37, USP17L17, C10orf105, PSMD10P3, AC096582.8, WNT2, IDH2, CH17-385C13.2, SAA2, RP11-452D2.1, PASD1, PITX1, SECTM1,
FLYWCH1P1, CTB-167G5.7, FTLP5, ATP5F1AP2, IGBP1P5, FBLN2, KCNJ2, RCC2P8, AC007679.4, LRP1B, SNCAIP, RP11-54F2.1, VWCE, RP11-812E19.5, TWIST2, STRA6, S1PR3, RP4-808O4.2, OSR1, PTMAP8, LRRC25, LINC02572, AC107983.4, SHC3, FRAS1,
C1RL, IGLC1, RPL23AP44, RP11-346J10.3, MRGPRE, AKR1B1, CTD-2140B24.4, JAK3, BDKRB2, CYP3A7, C4A, DGAT2, ZBTB12, STEAP2, MREG, CD248, GSTM5, PHB1P4, RP11-203F10.1, RP11-497J7.4, RP11-757G14.3, IGSF10, ANKRD35, IFITM9P, CH25H,
DDIT4L, CASP1, FOXF1, FYB1, POU2AF3, TSPOAP1, CLMN, RAB3D, CTD-2165H16.3, RP11-100G15.7, POR, RP11-15E1.6, ALDH1A1, HMGB3P2, RP11-78F17.3, ANO4, CICP18, F10, IFI6, SAA1, RASL12, ZNF519P3, RP11-396M11.1, ADH1C, EDNRB,
HSBP1P2, PTPRU, UBBP5, SCN1A, OLFM4, EPHX2, PRSS59P, AC008132.13, BATF2, HNRNPA1P25, TRANK1, TMX2-CTNND1, RECK, OTULINL, CPT1C, CNNM1, PRKG2, OAF, TMEM25, APOD, EPHB6, SNX19P2, TNFAIP2, SLC10A6, CLU,
RNF175, CLIC6, COL16A1, TCIM, ZNF322P1, POM121L1P, CLDN11, GOLGA2P2Y, KRTAP10-4, SIM1, PIDD1, DPEP3, FAM86KP, CH17-478G19.2, MDK, AC015688.3, SLC27A2, HEXD, SOCS1, DAPK2, ROM1, MEIS1, CIMAP1B, RGMA, GGTLC2,
GAGE12F, GAGE12G, SERPINB9, RNF5P1, BTN3A1, SLC43A2, HLA-H, SAA4, CTD-2290C23.2, MELTF, TNFRSF10C, CYP7B1, AC007163.1, CEMIP, BRINP2, SFRP1, RP11-229M1.2, UNC93B2, AC114755.3, POM121L9P, SOD2, CLDN23, CHRM2, HOXD12, RP11-564A8.4

Transcription factor: NFE2 (nuclear factor, erythroid 2)
